Organism: Homo sapiens
Source: Enrichr library Elsevier Pathway Collection
Set type: genes taking part in a curated pathway
Resource: http://www.transgene.ru/disease-pathways/

Genes (20):
BBC3 CDC25A CASP9 ATM BCL2 CDK4 CASP3 CEBPA CHEK2 CCNE1 BCL2L1 CCNA1 CYCS MDM2 TP53 BAX CDK2 APAF1 CDKN1A CCND1

Set: Li-Fraumeni Syndrome
